Organism: Saccharomyces cerevisiae S288C
Source: Alliance of Genome Resources disease annotations
Evidence codes: IEA electronic annotation

Associated genes (1):
- TAH1 (Tah1p): implicated via orthology, IEA based on STUB1 (Hsa)

Disease: cerebellar ataxia type 48
An autosomal dominant cerebellar ataxia characterized by mid-adult onset of gait ataxia and/or cognitive-affective symptoms that has material basis in heterozygous mutation in the STUB1 gene on chromosome 16p13.3.
Identifier: DOID:0111746
Synonyms: SCA48; spinocerebellar ataxia 48
Parent terms: is a autosomal dominant cerebellar ataxia
